GO term: interleukin-10-mediated signaling pathway
Species: Macaca mulatta
Database: Gene Ontology annotations
Description: The series of molecular signals initiated by interleukin-10 binding to its receptor on the surface of a target cell, and ending with the regulation of a downstream cellular process, e.g. transcription.
Identifier: GO:0140105
Synonyms: IL-10-mediated signaling pathway; interleukin-10-mediated signalling pathway
Parent terms: is a cytokine-mediated signaling pathway
Aspect: biological process
Evidence codes: IBA biological aspect of ancestor; IEA electronic annotation; ISS sequence or structural similarity

Genes annotated directly (5):
- IL10 (interleukin 10): involved in, IBA; IEA; ISS
- IL10RA (interleukin 10 receptor subunit alpha): involved in, IEA
- JAK1 (Janus kinase 1): involved in, IBA; IEA
- STAT3 (signal transducer and activator of transcription 3): involved in, IEA
- TYK2 (tyrosine kinase 2): involved in, IBA; IEA

Genes annotated directly: involved in, IBA (5):
- A0A5F7ZC60
- LILRA1 (leukocyte immunoglobulin-like receptor, subfamily A (with TM domain), member 1)
- LILRA2 (leukocyte immunoglobulin-like receptor, subfamily A (with TM domain), member 2)
- LILRAB (leukocyte immunoglobulin-like receptor, subfamily A, member b)
- LILRB1 (leukocyte immunoglobulin like receptor B1)
